Organism: Homo sapiens
Source: Enrichr library GO Biological Process 2026
Set type: genes annotated to a Gene Ontology biological process
Resource: http://www.geneontology.org/

Genes (9):
- MARS1 (methionyl-tRNA synthetase 1)
- HYAL1 (hyaluronidase 1)
- HAS1 (hyaluronan synthase 1)
- CORO1B (coronin 1B)
- MTSS2 (MTSS I-BAR domain containing 2)
- PDGFB (platelet derived growth factor subunit B)
- HAS2 (hyaluronan synthase 2)
- SYAP1 (synapse associated protein 1)
- HDAC1 (histone deacetylase 1)

Set: Cellular Response to Platelet-Derived Growth Factor Stimulus (GO:0036120)
